# regulation of nervous system process

Organism: Sus scrofa
Source: Gene Ontology annotations
Aspect: biological process
Evidence codes: IEA electronic annotation

Any process that modulates the frequency, rate or extent of a neurophysiological process, an organ system process carried out by any of the organs or tissues of the nervous system.

Genes annotated directly (1):
- HTR2C (5-hydroxytryptamine receptor 2C): involved in, IEA

Further genes annotated to more specific terms (38):
- ACP3 (acid phosphatase 3)
- ADORA1 (adenosine A1 receptor)
- ADRB2 (adrenoceptor beta 2)
- APP (amyloid beta precursor protein)
- ATPSCKMT (ATP synthase c subunit lysine N-methyltransferase)
- CARTPT (CART prepropeptide)
- CCL3L1 (chemokine (C-C motif) ligand 3-like 1)
- CDK18 (cyclin dependent kinase 18)
- CHRNA7 (cholinergic receptor nicotinic alpha 7 subunit)
- CST7 (cystatin F)
- CUX2 (cut like homeobox 2)
- EGR2 (early growth response 2)
- FMR1 (Fragile X messenger ribonucleoprotein 1)
- GBA1 (glucosylceramidase beta 1)
- GLRA1 (glycine receptor alpha 1)
- GPR171 (G protein-coupled receptor 171)
- GRM1 (glutamate metabotropic receptor 1)
- GRP (gastrin releasing peptide)
- HCRT (hypocretin neuropeptide precursor)
- LRRK2 (leucine rich repeat kinase 2)
- MAG (myelin associated glycoprotein)
- MAPK8IP2 (mitogen-activated protein kinase 8 interacting protein 2)
- MGLL (monoglyceride lipase)
- NALCN (sodium leak channel, non-selective)
- NALF1 (NALCN channel auxiliary factor 1)
- NLGN1 (neuroligin 1)
- PIRT (phosphoinositide interacting regulator of transient receptor potential channels)
- RNF10 (ring finger protein 10)
- SHANK1 (SH3 and multiple ankyrin repeat domains 1)
- TMEM100 (transmembrane protein 100)
- TMEM108 (transmembrane protein 108)
- TMEM25 (transmembrane protein 25)
- TMEM98 (transmembrane protein 98)
- TNFRSF1B (TNF receptor superfamily member 1B)
- TPPP (tubulin polymerization promoting protein)
- WNT7A (Wnt family member 7A)
- ZFHX2 (zinc finger homeobox 2)
- ZNF488 (zinc finger protein 488)

Identifier: GO:0031644
Synonyms: regulation of neurological process; regulation of neurological system process; regulation of neurophysiological process
Parent terms: is a regulation of system process
Regulates: regulates nervous system process
Child terms with annotated genes: negative regulation of nervous system process (3); positive regulation of nervous system process (12); regulation of sensory perception (10); regulation of transmission of nerve impulse (8); modulation of excitatory postsynaptic potential (11)
